Organism: Homo sapiens
Source: ChIP-Atlas target genes
Method: ChIP-seq peaks within 1 kb of the transcription start site, averaged over public experiments; at most 1,000 genes are listed

Genes ranked by mean peak score (5):
MTRNR2L8, MTRNR2L2, MRPS28, VPS26C, MLEC

Factor: NUP35 (nucleoporin 35)
